Organism: Homo sapiens
Source: Harmonizome dataset PFOCR Pathway Figure Associations 2024
Set type: pathway
Association: protein-pathway associations extracted from figures in published literature
Measurement: association by literature curation

Genes (9):
TLR2, PPARA, MYD88, CPT1A, CD36, ACOX1, TLR4, ABCG1, ABCA1

Gene set: PMC11064802__F1
Action of TCM prescriptions and natural bioactive molecules in atherosclerosis therapy by targeting peroxisome proliferator-activated receptors (PPARs) (Pathway Figure Optical Character Recognition, )
Study: PMC11064802
Link: https://pfocr.wikipathways.org/figures/PMC11064802__F1.html
